Compound: Kinome_563
Species: Homo sapiens
Database: DSigDB
Evidence: kinase inhibitor profiling, Roche panel

Targets (1):
- FLT1 (fms related receptor tyrosine kinase 1): Ki 5.01187 nM
